Organism: Homo sapiens
Source: miEAA, NPInter precursor

microRNAs (1):
hsa-mir-6807

microRNA set: AC007773.2
